ligase activity
Danio rerio, Gene Ontology annotations

Catalysis of the joining of two molecules, or two groups within a single molecule, using the energy from the hydrolysis of ATP, a similar triphosphate, or a pH gradient.

Identifier: GO:0016874
Synonyms: synthetase activity
Parent terms: is a catalytic activity
Child terms with annotated genes: ligase activity, forming carbon-oxygen bonds (30); ligase activity, forming carbon-sulfur bonds (28); ligase activity, forming carbon-nitrogen bonds (37); ligase activity, forming carbon-carbon bonds (6); ligase activity, forming phosphoric ester bonds (4); proton-transporting ATP synthase activity, rotational mechanism (4)
Aspect: molecular function
Evidence codes: IEA electronic annotation

Genes annotated directly: enables, IEA (22):
aars1 aars2 acaca acacb birc6 dars2 si:ch211-198n5.11 ttll1 ttll10 ttll11 ttll4 ttll5 ttll7 ttll9 ube2c ube2e3 ube2l3b ube2m ube2o ube2q1 ube2q2 ube2ql1

Further genes annotated to more specific terms (95):
- aacs (acetoacetyl-CoA synthetase)
- aarsd1 (alanyl-tRNA synthetase domain containing 1)
- acsbg1 (acyl-CoA synthetase bubblegum family member 1)
- acsbg2 (acyl-CoA synthetase bubblegum family member 2)
- acsf2 (acyl-CoA synthetase family member 2)
- acsf3 (acyl-CoA synthetase family member 3)
- acsl2 (acyl-CoA synthetase long chain family member 2)
- acsl3a (acyl-CoA synthetase long chain family member 3a)
- acsl3b (acyl-CoA synthetase long chain family member 3b)
- acsl4b (acyl-CoA synthetase long chain family member 4b)
- acsl5 (acyl-CoA synthetase long chain family member 5)
- acsl6 (acyl-CoA synthetase long chain family member 6)
- acss1 (acyl-CoA synthetase short chain family member 1)
- acss2 (acyl-CoA synthetase short chain family member 2)
- acss2l (acyl-CoA synthetase short chain family member 2 like)
- acss3 (acyl-CoA synthetase short chain family member 3)
- adss1 (adenylosuccinate synthase 1)
- adss2 (adenylosuccinate synthase 2)
- adss2l (adenylosuccinate synthase 2, like)
- asns (asparagine synthetase)
- ass1 (argininosuccinate synthase 1)
- atg7 (ATG7 autophagy related 7 homolog (S. cerevisiae))
- atp5f1c (ATP synthase F1 subunit gamma)
- atp5f1e (ATP synthase F1 subunit epsilon)
- atp5mf (ATP synthase membrane subunit f)
- cad (carbamoyl-phosphate synthetase 2, aspartate transcarbamylase, and dihydroorotase)
- cars1 (cysteinyl-tRNA synthetase 1)
- cars2 (cysteinyl-tRNA synthetase 2, mitochondrial)
- cep41 (centrosomal protein 41)
- cps1 (carbamoyl-phosphate synthase 1, mitochondrial)
- ctps1a (CTP synthase 1a)
- ctps1b (CTP synthase 1b)
- dalrd3 (DALR anticodon binding domain containing 3)
- dph6 (diphthamine biosynthesis 6)
- ears2 (glutamyl-tRNA synthetase 2, mitochondrial)
- eprs1 (glutamyl-prolyl-tRNA synthetase 1)
- farsa (phenylalanyl-tRNA synthetase subunit alpha)
- fdxacb1 (ferredoxin-fold anticodon binding domain containing 1)
- fpgs (folylpolyglutamate synthase)
- gars1 (glycyl-tRNA synthetase 1)
- gatc (glutamyl-tRNA amidotransferase subunit C)
- glulc (glutamate-ammonia ligase (glutamine synthase) c)
- gmps (guanosine monophosphate synthase)
- hars (histidyl-tRNA synthetase)
- hlcs (holocarboxylase synthetase (biotin-(proprionyl-CoA-carboxylase (ATP-hydrolysing)) ligase))
- iars1 (isoleucyl-tRNA synthetase 1)
- iars2 (isoleucyl-tRNA synthetase 2, mitochondrial)
- ift70 (intraflagellar transport 70)
- lars1b (leucyl-tRNA synthetase 1b)
- lig1 (DNA ligase 1)
- lig3 (DNA ligase 3)
- mars1 (methionyl-tRNA synthetase 1)
- mars2 (methionyl-tRNA synthetase 2, mitochondrial)
- mccc1 (methylcrotonyl-CoA carboxylase subunit)
- mocs3 (molybdenum cofactor synthesis 3)
- mthfd1a (methylenetetrahydrofolate dehydrogenase (NADP+ dependent) 1a, methenyltetrahydrofolate cyclohydrolase, formyltetrahydrofolate synthetase)
- mthfd1l (methylenetetrahydrofolate dehydrogenase (NADP+ dependent) 1 like)
- mthfs (5,10-methenyltetrahydrofolate synthetase (5-formyltetrahydrofolate cyclo-ligase))
- nae1 (nedd8 activating enzyme E1 subunit 1)
- naprt (nicotinate phosphoribosyltransferase)
- nars1 (asparaginyl-tRNA synthetase 1)
- paics (phosphoribosylaminoimidazole carboxylase, phosphoribosylaminoimidazole succinocarboxamide synthetase)
- pcxa (pyruvate carboxylase a)
- pcxb (pyruvate carboxylase b)
- pfas (phosphoribosylformylglycinamidine synthase)
- qars1 (glutaminyl-tRNA synthetase 1)
- qrsl1 (glutaminyl-tRNA amidotransferase subunit QRSL1)
- rimkla (ribosomal modification protein rimK like family member A)
- rlig1 (RNA 5'-phosphate and 3'-OH ligase 1)
- rtcb (RNA 2',3'-cyclic phosphate and 5'-OH ligase)
- sae1 (SUMO1 activating enzyme subunit 1)
- sars1 (seryl-tRNA synthetase 1)
- sars2 (seryl-tRNA synthetase 2, mitochondrial)
- si:ch211-256m1.8 (si:ch211-256m1.8)
- si:dkey-21c1.4 (si:dkey-21c1.4)
- si:dkey-261j15.2 (si:dkey-261j15.2)
- slc27a6 (solute carrier family 27 member 6)
- suclg2 (succinate-CoA ligase GDP-forming subunit beta)
- tars2 (threonyl-tRNA synthetase 2, mitochondrial)
- tars3 (threonyl-tRNA synthetase 3)
- tpgs1 (tubulin polyglutamylase complex subunit 1)
- ttll3 (tubulin tyrosine ligase-like family, member 3)
- ttll6 (tubulin tyrosine ligase-like family, member 6)
- uba1 (ubiquitin-like modifier activating enzyme 1)
- uba2 (ubiquitin-like modifier activating enzyme 2)
- uba3 (ubiquitin-like modifier activating enzyme 3)
- uba5 (ubiquitin-like modifier activating enzyme 5)
- uba6 (ubiquitin like modifier activating enzyme 6)
- uba7 (ubiquitin-like modifier activating enzyme 7)
- vars1 (valyl-tRNA synthetase 1)
- wars1 (tryptophanyl-tRNA synthetase 1)
- wars2 (tryptophanyl tRNA synthetase 2, mitochondrial)
- yars1 (tyrosyl-tRNA synthetase 1)
- yars2 (tyrosyl-tRNA synthetase 2, mitochondrial)
- zgc:158482 (zgc:158482)
